T7 annulus fibrosus
Mus musculus, Alliance of Genome Resources curated wild-type expression

Identifier: EMAPA:19510
Parent terms: is a annulus fibrosus; part of T7 intervertebral disc
Aspect: anatomical structure

Genes expressed here (1):
- Cdh2 (cadherin 2): (TS23, RNA in situ) PMID:21267068
